Disease: Waardenburg syndrome type 3
Species: Rattus norvegicus
Database: Rat Genome Database disease ontology annotations
Description: A Waardenburg syndrome characterized by upper limb anomalies, congenital hearing loss, dystopia canthorum and pigmentation anomalies of eyes, hair, and skin that has material basis in heterozygous or homozygous mutation in the PAX3 gene on chromosome 2q36.
Identifier: DOID:0110949
Synonyms: Klein Waardenburg syndrome; Waardenburg syndrome, type III; Waardenburg syndrome with upper limb anomalies; WS3
Parent terms: is a Waardenburg syndrome
Evidence codes: ISO sequence orthology

Genes annotated directly (1):
- Pax3 (paired box 3): ISO from OMIM; ISO from ClinVar PMID:1347148
